# ventricular trabecula myocardium morphogenesis

Organism: Sus scrofa
Source: Gene Ontology annotations
Aspect: biological process
Evidence codes: IEA electronic annotation

The process in which the anatomical structures of the trabecular cardiac ventricle muscle are generated and organized.

Genes annotated directly: involved in, IEA (6):
DLL4, MED1, ENG, TGFBR1, NOTCH1, FOXH1

Identifier: GO:0003222
Parent terms: is a ventricular cardiac muscle tissue morphogenesis; is a heart trabecula morphogenesis
